Organism: Homo sapiens
Source: Enrichr library DisGeNET
Set type: genes associated with a disease
Resource: https://www.disgenet.org

Genes (13):
- GYS2 (glycogen synthase 2)
- GHSR (growth hormone secretagogue receptor)
- MMAB (metabolism of cobalamin associated B)
- BCKDHB (branched chain keto acid dehydrogenase E1 subunit beta)
- DBT (dihydrolipoamide branched chain transacylase E2)
- PHKA2 (phosphorylase kinase regulatory subunit alpha 2)
- SLC37A4 (solute carrier family 37 member 4)
- PHKG2 (phosphorylase kinase catalytic subunit gamma 2)
- MMAA (metabolism of cobalamin associated A)
- GCDH (glutaryl-CoA dehydrogenase)
- BCKDHA (branched chain keto acid dehydrogenase E1 subunit alpha)
- FBP1 (fructose-bisphosphatase 1)
- MLYCD (malonyl-CoA decarboxylase)

Gene set: Ketonemia
